Organism: Drosophila melanogaster
Source: Gene Ontology annotations
Aspect: biological process
Evidence codes: IBA biological aspect of ancestor; IEA electronic annotation; IGI genetic interaction; IMP mutant phenotype; IPI physical interaction

Genes annotated directly (12):
- IFT54 (Intraflagellar transport 54): involved in, IBA; IEA
- lky (leaky): involved in, IEA
- Eb1 (Eb1): involved in, IMP PMID:39475714
- pav (pavarotti): involved in, IMP PMID:19297411
- sigmar (salivary glands marred): involved in, IMP PMID:25836674
- TBPH (TAR DNA-binding protein-43 homolog): involved in, IGI with futsch PMID:21412434; IMP PMID:21412434; IPI with futsch PMID:21412434
- CG18190 (uncharacterized protein): involved in, IMP PMID:39475714
- Lrrk (Leucine-rich repeat kinase): involved in, IMP PMID:21159966
- sgg (shaggy): involved in, IMP PMID:15269269; IBA
- Atat (alpha-tubulin acetylase): involved in, IEA
- tum (tumbleweed): involved in, IMP PMID:19297411
- BicD (Bicaudal D): involved in, IBA

Further genes annotated to more specific terms (48):
- Apc (APC-like)
- atl (atlastin)
- Efa6 (Exchange factor for Arf 6)
- Vhl (von Hippel-Lindau)
- bora (aurora borealis)
- Mst27D (Male specific transcript 27D)
- CG32371 (uncharacterized protein)
- tacc (transforming acidic coiled-coil protein)
- dar1 (dendritic arbor reduction 1)
- nod (no distributive disjunction)
- CG33288 (uncharacterized protein)
- dgt2 (dim gamma-tubulin 2)
- dsx-c73A (doublesex cognate 73A)
- alpha-Spec (alpha Spectrin)
- Jupiter (jupiter)
- dgt5 (dim gamma-tubulin 5)
- Patronin (patronin)
- shot (short stop)
- futsch (futsch)
- CG7420 (uncharacterized protein)
- beta-Spec (beta Spectrin)
- dgt4 (dim gamma-tubulin 4)
- Mgtor (Megator)
- Tbcd (Tubulin-binding cofactor D)
- msd5 (mitotic spindle density 5)
- CG15306 (uncharacterized protein)
- Rcc1 (Regulator of chromosome condensation 1)
- CG11298 (uncharacterized protein)
- Mnat9 (microtubule-associated Nat9)
- Cep135 (Centrosomal protein 135kDa)
- Apc2 (Adenomatous polyposis coli 2)
- mlt (mulet)
- mv (mauve)
- dgt3 (dim gamma-tubulin 3)
- mad2 (mad2)
- msd1 (mitotic spindle density 1)
- pigs (pickled eggs)
- CG2955 (uncharacterized protein)
- stai (stathmin)
- mora (morgana)
- dgt6 (dim gamma-tubulin 6)
- Fign (Fidgetin)
- ncd (non-claret disjunctional)
- msps (mini spindles)
- Mms19 (Mms19)
- wac (wee Augmin)
- chb (chromosome bows)
- spas (spastin)

GO term: regulation of microtubule cytoskeleton organization
Any process that modulates the frequency, rate or extent of the formation, arrangement of constituent parts, or disassembly of cytoskeletal structures comprising microtubules and their associated proteins.
Identifier: GO:0070507
Synonyms: regulation of microtubule cytoskeleton organisation; regulation of microtubule dynamics
Parent terms: is a regulation of microtubule-based process; is a regulation of cytoskeleton organization
Regulates: regulates microtubule cytoskeleton organization
Child terms with annotated genes: regulation of microtubule polymerization or depolymerization (42); regulation of spindle organization (10)
